Organism: Homo sapiens
Source: Enrichr library GeDiPNet 2023
Set type: genes associated with a disease
Resource: http://gedipnet.bicnirrh.res.in/

Genes (27):
ACOX1, ALDH3A2, ASPA, BCS1L, COX10, COX15, CSF1R, DARS2, EIF2B1, EIF2B2, EIF2B3, EIF2B4, EIF2B5, GALC, HLA-DQB1, HLA-DRB1, LRPPRC, MAT1A, MLC1, MTTP, PDCD1, PDYN, PEX19, PSAP, SDHA,
SUMF1, SURF1

Gene set: Central Nervous System Demyelination
